positive regulation of maintenance of mitotic sister chromatid cohesion
Xenopus laevis, Gene Ontology annotations

Any process that increases the extent to which the association between sister chromatids of a replicated chromosome is maintained during a mitotic cell cycle.

Identifier: GO:0034184
Parent terms: is a positive regulation of maintenance of sister chromatid cohesion; is a regulation of maintenance of mitotic sister chromatid cohesion
Regulates: positively regulates maintenance of mitotic sister chromatid cohesion
Aspect: biological process
Evidence codes: ISS sequence or structural similarity

Genes annotated directly (2):
- smc5.S (structural maintenance of chromosomes 5 S homeolog): acts upstream of or within, ISS
- nsmce2.L (NSE2 (MMS21) homolog, SMC5-SMC6 complex SUMO ligasee L homeolog): acts upstream of or within, ISS
